chronic inflammatory response to antigenic stimulus (GO:0002439)
Homo sapiens, miEAA, GO Annotations indirect mature

microRNAs (10):
- hsa-miR-130a-3p
- hsa-miR-17-5p
- hsa-miR-452-5p
- hsa-miR-125b-5p
- hsa-miR-24-3p
- hsa-miR-34a-5p
- hsa-miR-203a-3p
- hsa-miR-143-3p
- hsa-miR-187-3p
- hsa-miR-19a-3p
